Relations of Homo sapiens GTF2H2C in curated interaction databases, through Pathway Commons

GTF2H2C interacts with AR (BioGRID) [PMID 32814769]; BRD3 (BioGRID) [PMID 30554943]; CCDC40 (IntAct/BioGRID) [PMID 27173435]; CDC7 (BioGRID) [PMID 35271311]; CDK10 (BioGRID) [PMID 36736316]; CDK7 (IntAct/BioGRID) [PMID 28514442, 32707033, 35271311, 36736316]; CLK4 (BioGRID) [PMID 36736316]; CUL3 (BioGRID) [PMID 35563538]; DYNLRB2 (IntAct/BioGRID) [PMID 27173435]; DZIP3 (IntAct/BioGRID) [PMID 25416956]; ERCC2 (IntAct/BioGRID) [PMID 25416956]; ERCC3 (IntAct/BioGRID) [PMID 24981860, 26186194, 26344197, 28514442, 33961781, 35831314]; ESR1 (IntAct/BioGRID) [PMID 31527615]; EXOC3 (BioGRID) [PMID 35831314]; FAM43A (IntAct/BioGRID) [PMID 32296183]; FBXW7 (BioGRID) [PMID 33658012]; FUT11 (BioGRID) [PMID 35831314]; GALC (IntAct/BioGRID) [PMID 26186194, 28514442, 33961781]; GGPS1 (BioGRID) [PMID 35831314]; GTF2F1 (BioGRID) [PMID 24981860]; GTF2H1 (IntAct/BioGRID) [PMID 24981860, 26186194, 26340423, 26344197, 28514442, 33961781]; GTF2H2 (BioGRID) [PMID 24981860, 26186194, 28514442]; GTF2H2C_2 (BioGRID) [PMID 26186194, 28514442]; GTF2H3 (IntAct/BioGRID) [PMID 24981860, 25416956, 26186194, 26344197, 28514442, 33961781]; GTF2H4 (IntAct/BioGRID) [PMID 24981860, 26186194, 26344197, 28514442, 33961781].
GTF2H2C interacts with GTF2H5 (IntAct/BioGRID) [PMID 24981860, 28514442, 33961781]; HEXA (BioGRID) [PMID 35831314]; HNRNPL (BioGRID) [PMID 28611215]; IL18 (BioGRID) [PMID 35831314]; ILF2 (BioGRID) [PMID 35831314]; IRAK4 (BioGRID) [PMID 35831314]; MYC (BioGRID) [PMID 36424410]; NFATC2 (BioGRID) [PMID 27637333]; NR5A2 (IntAct/BioGRID) [PMID 32296183]; NTAQ1 (IntAct/BioGRID) [PMID 32296183]; POLR1G (BioGRID) [PMID 35831314]; PRDM11 (IntAct/BioGRID) [PMID 24981860]; PRKDC (BioGRID) [PMID 35831314]; PRKN (BioGRID) [PMID 35256949]; PRMT2 (BioGRID) [PMID 24981860]; PTS (IntAct/BioGRID) [PMID 26186194, 28514442, 33961781]; SEC24A (BioGRID) [PMID 35831314]; SIRT6 (BioGRID) [PMID 34244565]; STAU1 (BioGRID) [PMID 36232890]; SUV39H1 (IntAct/BioGRID) [PMID 23455924]; TP53BP1 (IntAct) [PMID 29656893]; UBA3 (BioGRID) [PMID 35831314]; XPO1 (BioGRID) [PMID 26673895]; ZRANB1 (BioGRID) [PMID 35944360].